4-aminobutyrate:2-oxoglutarate transaminase activity
Candidozyma auris, Gene Ontology annotations

Catalysis of the reaction: 2-oxoglutarate + 4-aminobutanoate = L-glutamate + succinate semialdehyde.

Identifier: GO:0034386
Parent terms: is a transaminase activity
Aspect: molecular function
Evidence codes: IEA electronic annotation

Genes annotated directly (1):
- B9J08_003452: enables, IEA
